Organism: Homo sapiens
Source: TFLink, small- and large-scale evidence (part 2 of 2)

Targets, continued:
NAXE, NBDY, NBPF11, NBPF12, NCALD, NCAM1, NCAPD2, NCAPG, NCBP2, NCBP2AS2, NCBP3, NCEH1, NCKAP5, NCOA1, NCOA2, NCOA3, NCOA5, NCOA6, NCOA7, NDEL1, NDRG1, NDRG3, NDRG4, NDST1, NDUFA12,
NDUFA2, NDUFA3, NDUFA8, NDUFA9, NDUFAF1, NDUFAF3, NDUFAF5, NDUFAF6, NDUFAF7, NDUFB1, NDUFB10, NDUFB3, NDUFB4, NDUFB5, NDUFB6, NDUFB7, NDUFB9, NDUFC1, NDUFC2, NDUFC2-KCTD14, NDUFS2, NDUFS4, NDUFS5, NDUFS6, NDUFS7,
NDUFV3, NEB, NEDD4L, NEDD9, NEK11, NEK2, NEK4, NEK6, NEK8, NEK9, NEO1, NET1, NEU1, NEU3, NEXN, NF2, NFE2L1, NFE2L3, NFIA, NFIB, NFIC, NFKBIB, NFKBIZ, NFYC, NGDN,
NGF, NGLY1, NHERF1, NHP2, NHSL1, NIBAN2, NIBAN3, NIN, NINL, NIP7, NKAIN1, NKAPD1, NKIRAS1, NKRF, NKTR, NLGN2, NLRP3, NME1, NME2, NME7, NMRAL1, NMT1, NNMT, NOA1, NOB1,
NOD1, NOL11, NOL3, NOL4L, NOL7, NOP10, NOP16, NOP53, NOSIP, NOTCH1, NPAT, NPC1, NPC2, NPEPL1, NPEPPS, NPHP1, NPHP3, NPIPB2, NPL, NPLOC4, NPM1, NPTN, NPTX2, NR2C2, NR2F2,
NR2F6, NR3C1, NRBF2, NRBP1, NRBP2, NREP, NRIP1, NRN1, NRP1, NRP2, NSA2, NSFL1C, NSG2, NSL1, NSMAF, NSMCE3, NSUN3, NSUN5, NT5C3A, NT5DC2, NT5DC3, NTAQ1, NTF3, NTHL1, NTPCR,
NTRK3, NUAK1, NUBP1, NUBPL, NUCB2, NUCLEOLIN, NUDCD1, NUDCD2, NUDT1, NUDT12, NUDT13, NUDT16L1, NUDT4, NUDT4B, NUF2, NUFIP2, NUMA1, NUMB, NUMBL, NUP107, NUP133, NUP205, NUP58, NUP88, NUSAP1,
NUTM1, NXF1, NXPE3, NXT2, OAT, OAZ2, OAZ3, OBSL1, OCIAD1, OCSTAMP, ODAD3, ODAD4, ODC1, OGT, OIP5, OLA1, OLFML3, OR2B11, OR7A5, ORC2, ORC3, ORC4, ORMDL3, OS9, OSBPL7,
OSBPL8, OSCAR, OSCP1, OSER1, OSGEP, OSGIN2, OSR1, OTUD7B, OTULIN, OXER1, OXNAD1, OXSM, P2RX6, P4HA1, PA2G4, PAAF1, PAAT, PABIR1, PABPC1, PABPC1L, PABPC4, PACSIN2, PAF1, PAFAH1B1, PAFAH1B2,
PAG1, PALM2AKAP2, PAMR1, PAN2, PAN3, PANK1, PANK2, PANK3, PAPOLG, PAQR4, PARK7, PARL, PARN, PARP11, PARP2, PARVA, PAX8, PAXBP1, PBK, PBRM1, PBX1, PCBD2, PCBP1, PCBP2, PCBP4,
PCDH10, PCDH18, PCDH9, PCF11, PCGF1, PCGF2, PCID2, PCIF1, PCLAF, PCLO, PCM1, PCMTD1, PCMTD2, PCNA, PCNX2, PCSK5, PCTP, PDCD10, PDCD11, PDCD4, PDCD6IP, PDCD7, PDE6D, PDE8B, PDGFA,
PDGFB, PDHA1, PDHB, PDHX, PDIA4, PDK2, PDLIM2, PDLIM3, PDLIM7, PDP1, PDXK, PEDS1, PEDS1-UBE2V1, PELI1, PELI3, PEPD, PER1, PEX1, PEX13, PEX19, PEX3, PEX39, PFKM, PFN2, PGAM5,
PGBD5, PGD, PGF, PGGT1B, PGP, PHACTR1, PHACTR4, PHC1, PHC2, PHF1, PHF10, PHF21A, PHGDH, PHIP, PHKG1, PHKG2, PHLDA3, PHLDB2, PHOSPHO2, PHPT1, PHRF1, PHYH, PHYHD1, PIGC, PIGK,
PIGL, PIGP, PIH1D2, PIK3C2A, PIK3C2B, PIK3C3, PIK3CB, PIK3R3, PIKFYVE, PIM3, PINX1, PIP4P1, PIP4P2, PITPNA, PITRM1, PJA2, PJVK, PKM, PKMYT1, PKP4, PLA2G4C, PLAAT1, PLAG1, PLAGL1, PLAGL2,
PLAU, PLCB1, PLCB4, PLCD4, PLCG1, PLD3, PLEC, PLEKHA2, PLEKHG2, PLEKHO1, PLEKHO2, PLEKHS1, PLK1, PLK2, PLK4, PLP2, PLPP1, PLPP5, PLPPR2, PLS3, PLSCR1, PLXDC1, PLXND1, PMAIP1, PMM2,
PMP22, PMS2, PNISR, PNKD, PNMA1, PNMT, PNO1, PNP, PNPLA8, PNPT1, PNRC1, PNRC2, POFUT1, POFUT4, POGK, POLA2, POLB, POLD1, POLD2, POLDIP3, POLG, POLM, POLQ, POLR1A, POLR1C,
POLR1D, POLR1E, POLR2A, POLR2B, POLR2C, POLR2E, POLR2F, POLR2J, POLR2J3, POLR2K, POLR3B, POLR3D, POLR3E, POLR3F, POM121C, POMZP3, PON2, POP1, POP5, POPDC3, POR, POTEF, POU2F1, POU4F1, PPA1,
PPCDC, PPEF1, PPIA, PPIB, PPID, PPM1B, PPM1D, PPM1G, PPM1L, PPM1N, PPP1CC, PPP1R10, PPP1R12A, PPP1R12C, PPP1R14A, PPP1R15A, PPP1R15B, PPP1R18, PPP1R3C, PPP1R3D, PPP1R3E, PPP1R3F, PPP1R42, PPP2CB, PPP2R1A,
PPP2R5D, PPP2R5E, PPP3R1, PPP6R1, PPP6R3, PPRC1, PRAC1, PRAC2, PRAF2, PRC1, PRDM2, PRDX1, PREPL, PRICKLE1, PRIM2, PRIMPOL, PRKAA1, PRKAB1, PRKAG1, PRKAG2, PRKCSH, PRKRA, PRKRIP1, PRMT2, PRMT5,
PRMT9, PRND, PROB1, PROCA1, PRPF18, PRPF39, PRPF40A, PRPF40B, PRPS1, PRR13, PRRC2A, PRRG1, PRRG2, PSAP, PSCA, PSD3, PSEN1, PSMA2, PSMA3, PSMB3, PSMB4, PSMB6, PSMC1, PSMC2, PSMC3,
PSMC3IP, PSMC4, PSMC6, PSMD2, PSMD3, PSMD4, PSMD8, PSMD9, PSMF1, PSMG1, PSMG3, PSPH, PSRC1, PSTK, PTBP3, PTCD1, PTCD3, PTDSS1, PTER, PTGER4, PTGR1, PTGR2, PTK2B, PTK7, PTMA,
PTPDC1, PTPN12, PTPN2, PTPN21, PTPRA, PTPRD, PTS, PTTG1, PTX3, PUM1, PURG, PUS1, PUS10, PUS3, PVALEF, PWWP3A, PXDNL, PXYLP1, PYCR1, PYCR2, PYGB, PYROXD2, QPCTL, R3HCC1L, R3HDM2,
RAB10, RAB11A, RAB13, RAB21, RAB26, RAB29, RAB2B, RAB3GAP1, RAB3GAP2, RAB3IP, RAB5IF, RAB8B, RABGAP1L, RABGEF1, RABGGTB, RABL2A, RACK1, RAD23A, RAD54B, RALB, RALY, RAMP1, RAMP2, RANBP3, RANBP9,
RAP1B, RAP2A, RAPGEF3, RAPSN, RARA, RARS1, RARS2, RASA1, RASAL2, RASGRP3, RASSF4, RAVER1, RBAK, RBAK-RBAKDN, RBBP5, RBBP6, RBFOX1, RBFOX3, RBM12, RBM14, RBM17, RBM24, RBM25, RBM27, RBM28,
RBM3, RBM39, RBM45, RBM48, RBM4B, RBM7, RBMX, RBMX2, RBMXL1, RBPMS, RBX1, RC3H1, RC3H2, RCAN1, RCC1, RCN2, RDH10, RDH11, RDH14, RECQL5, RELA, REPS1, RERE, RETREG2, RETSAT,
REV3L, REX1BD, RFC3, RFESD, RFFL, RFX5, RFXANK, RGR, RGS16, RGS3, RGS5, RGS8, RHBDD1, RHBDD2, RHOA, RHOB, RHOBTB3, RHOF, RHPN1, RIC8B, RIDA, RIGI, RIMOC1, RINT1, RIOX1,
RIPOR3, RLF, RLIG1, RLIM, RMC1, RMDN1, RMDN3, RMND1, RMP64, RNASE11, RNASE4, RNASEH1, RND1, RND3, RNF103, RNF121, RNF14, RNF141, RNF146, RNF149, RNF185, RNF19A, RNF216, RNF25, RNF40,
RNF7, RNGTT, RNPC3, ROBO1, RPA2, RPA3, RPAIN, RPAP2, RPAP3, RPEL1, RPF1, RPH3AL, RPL10, RPL10A, RPL11, RPL13, RPL13A, RPL14, RPL15, RPL17, RPL17-C18orf32, RPL18, RPL18A, RPL19, RPL21,
RPL22L1, RPL24, RPL26, RPL27A, RPL31, RPL32, RPL34, RPL35, RPL35A, RPL36, RPL36A, RPL36A-HNRNPH2, RPL36AL, RPL37A, RPL38, RPL4, RPL41, RPL5, RPL6, RPL7, RPL7A, RPLP0, RPP21, RPP25L, RPRD2,
RPS10, RPS10-NUDT3, RPS11, RPS12, RPS19BP1, RPS2, RPS20, RPS23, RPS24, RPS26, RPS27, RPS27A, RPS29, RPS3, RPS4X, RPS5, RPS6, RPS6KA2, RPS6KB1, RPS6KB2, RPS7, RPS8, RPS9, RPSA, RPTOR,
RRAGA, RRAS, RRM2, RRM2B, RRP15, RRP36, RSBN1L, RSL1D1, RSPH3, RSRC1, RSRC2, RSRP1, RSU1, RTCB, RTF2, RTN2, RTN4, RTTN, RUFY2, RUFY4, RUMY1, RUNX1, RUNX1T1, RWDD1, RWDD2B,
RWDD3, RXRG, RXYLT1, S100A1, S100A11, S100A13, SACK1D, SACK1F, SACM1L, SACS, SAFB, SAFB2, SAMD4B, SAMTOR, SAP18, SAP30, SAP30BP, SAP30L, SAR1A, SARAF, SART3, SASH1, SAT1, SAT2, SAV1,
SAXO1, SBDS, SBK2, SCAF1, SCAF11, SCFD1, SCLY, SCMH1, SCN7A, SCOC, SCP2, SCPEP1, SCRIB, SDAD1, SDC2, SDC4, SDCBP, SDCCAG8, SDE2, SDF2L1, SDHAF4, SDHB, SDSL, SEC11C, SEC14L1,
SEC16B, SEC22B, SEC31A, SEC61B, SEC61G, SEC62, SEC63, SEL1L, SELENBP1, SELENOF, SELENOH, SELENOI, SELENOK, SEM1, SEMA3A, SEMA3C, SEMA3E, SEMA6C, SEPTIN11, SEPTIN7, SERAC1, SERF2, SERINC4, SERP1, SERPINE1,
SERPINI1, SERTAD2, SESN1, SESN2, SETD3, SETD4, SETD5, SETD7, SETDB1, SETDB2, SF3B3, SF3B4, SF3B6, SFPQ, SFR1, SGCA, SGCD, SGF29, SGK1, SGSM3, SH2B1, SH2D6, SH3BGR, SH3BGRL, SH3BP4,
SH3TC1, SH3TC2, SHBG, SHC4, SHCBP1, SHF, SHISA2, SHISA5, SHLD3, SHOC1, SHPRH, SHROOM2, SHROOM3, SIL1, SINHCAF, SIPA1L3, SIRT1, SIRT2, SIX5, SKA1, SKA3, SKIC3, SKIDA1, SKP1, SKP2,
SLAIN2, SLC12A9, SLC15A3, SLC15A4, SLC16A1, SLC17A8, SLC1A3, SLC1A4, SLC1A5, SLC20A1, SLC22A17, SLC25A12, SLC25A16, SLC25A3, SLC25A30, SLC25A37, SLC25A5, SLC26A2, SLC26A4, SLC27A6, SLC2A11, SLC2A8, SLC30A1, SLC30A9, SLC35A5,
SLC35B3, SLC35B4, SLC35D1, SLC35D4, SLC35E2B, SLC35E3, SLC35F1, SLC35G1, SLC38A2, SLC38A6, SLC39A10, SLC39A11, SLC39A14, SLC39A3, SLC39A8, SLC3A2, SLC43A1, SLC45A4, SLC4A1AP, SLC50A1, SLC51A, SLC51B, SLC5A3, SLC5A6, SLC60A2,
SLC66A3, SLC67A1, SLC67A2, SLC68A1, SLC75A1, SLC7A7, SLC9A1, SLC9A8, SLC9B2, SLCO2B1, SLFN13, SLFN5, SLK, SLTM, SLU7, SLX4, SLX4IP, SLX9, SMAD4, SMARCA4, SMARCAD1, SMARCC1, SMARCD3, SMC3, SMC6,
SMCHD1, SMG6, SMG7, SMG8, SMIM12, SMIM30, SMIM7, SMNDC1, SMTN, SMURF2, SMYD1, SMYD2, SMYD4, SNAI1, SNAI2, SNAP47, SNAPC2, SND1, SNRNP200, SNRNP27, SNRNP40, SNRNP48, SNRNP70, SNRPB, SNRPD1,
SNRPD2, SNRPD3, SNRPF, SNRPN, SNTG1, SNURF, SNX1, SNX12, SNX13, SNX15, SNX17, SNX29, SNX3, SNX30, SNX5, SNX6, SOAT1, SOCS7, SOD1, SOD2, SOS1, SOX11, SOX12, SOX13, SOX7,
SOX9, SP1, SP100, SP2, SP3, SPACA3, SPACA5, SPAG16, SPAG4, SPAG7, SPAG9, SPAST, SPATA13, SPATA17, SPATA20, SPATA6, SPATS2, SPC25, SPCS2, SPDL1, SPEF2, SPEG, SPG11, SPHK2, SPIDR,
SPINT2, SPOCK2, SPON2, SPOP, SPOPL, SPRED2, SPRED3, SPRTN, SPRYD3, SPTAN1, SPTLC1, SQSTM1, SRBD1, SRCAP, SREK1IP1, SRFBP1, SRGAP2, SRP19, SRP54, SRRM1, SRRM5, SRSF10, SRSF2, SRSF3, SRSF4,
SRSF5, SRSF6, SRSF7, SSB, SSBP1, SSR2, SSR3, SSTR5, ST3GAL1, ST3GAL3, ST3GAL5, ST7, STAC3, STAG3, STAM2, STAP2, STARD13, STARD3, STARD3NL, STARD5, STARD6, STARD8, STAT1, STAT4, STAU2,
STEEP1, STIL, STIM2, STIP1, STK10, STK11IP, STK17B, STK24, STK3, STK35, STK36, STMN1, STMP1, STN1, STON2, STRA6, STRN, STT3B, STX18, STX6, STX7, STXBP1, STXBP3, STXBP4, STYX,
STYXL1, STYXL2, SUCLG1, SUGCT, SUGT1, SULF1, SULF2, SUMF2, SUPT20H, SUPT7L, SUSD4, SUV39H2, SVIL, SVIP, SVOP, SWI5, SWSAP1, SWT1, SYAP1, SYNCRIP, SYNE1, SYNJ2BP, SYNJ2BP-COX16, SYNPO2L, SYP,
SYS1, SYS1-DBNDD2, SYT1, SYT8, SYTL2, TAB1, TACC1, TACO1, TAF12, TAF13, TAF15, TAF1D, TAF2, TAF3, TAF5L, TAF6, TAF7, TAF8, TAGLN2, TALDO1, TAMALIN, TANC1, TANK, TAOK3, TARS1,
TARS2, TASOR2, TASP1, TATDN1, TATDN3, TBC1D1, TBC1D10A, TBC1D10B, TBC1D16, TBC1D19, TBC1D22B, TBC1D23, TBC1D24, TBC1D32, TBC1D5, TBCC, TBCCD1, TBCE, TBK1, TBL1XR1, TBL3, TBPL1, TBX18, TBX20, TCAF1,
TCAIM, TCEA1, TCEA2, TCEA3, TCEAL9, TCF25, TCF3, TCF4, TCF7L2, TCHP, TCP1, TCTA, TCTN3, TDP1, TDRD3, TEAD1, TECR, TEDC1, TEDC2, TEFM, TEK, TEP1, TERF1, TEX48, TEX9,
TFAP2A, TFB2M, TFF3, TFIP11, TFPI, TFRC, TGFBI, TGIF1, TGOLN2, THAP1, THAP9, THG1L, THTPA, THUMPD2, TIA1, TIAL1, TIAM1, TIAM2, TICAM2, TIGD3, TIGD4, TIMM17A, TIMM23, TIMM29, TIMM44,
TIMP1, TIMP3, TINF2, TIPARP, TIPIN, TJP1, TK1, TLCD1, TLCD5, TLDC2, TLE4, TLE6, TLK2, TLN2, TM2D1, TM2D2, TM9SF4, TMA16, TMBIM6, TMCC2, TMCO1, TMED1, TMED4, TMED7, TMEM100,
TMEM101, TMEM116, TMEM120A, TMEM120B, TMEM123, TMEM126A, TMEM126B, TMEM127, TMEM128, TMEM131L, TMEM147, TMEM14A, TMEM167A, TMEM177, TMEM179B, TMEM18, TMEM182, TMEM184A, TMEM184C, TMEM186, TMEM198, TMEM201, TMEM209, TMEM217, TMEM223,
TMEM253, TMEM256, TMEM256-PLSCR3, TMEM258, TMEM259, TMEM263, TMEM38A, TMEM41A, TMEM41B, TMEM63A, TMEM64, TMEM69, TMEM87B, TMEM9B, TMF1, TMLHE, TMSB10, TMSB4X, TMT1B, TMUB2, TMX4, TNC, TNFAIP1, TNFRSF18, TNFSF13B,
TNFSF9, TNK2, TNKS, TNKS2, TNNT1, TNNT2, TNNT3, TNPO1, TNPO3, TNRC6B, TNRC6C, TNS1, TNS3, TOB1, TOGARAM1, TOMM20, TOMM22, TOP1, TOPBP1, TOR1AIP1, TOR1AIP2, TOR3A, TOX4, TP53, TP53BP2,
TP53I13, TP53I3, TP53INP1, TP53RK, TPCN1, TPD52L2, TPI1, TPM1, TPM2, TPST1, TPST2, TPX2, TRA2A, TRABD2A, TRAF4, TRAF7, TRAFD1, TRAJ7, TRAP1, TRAPPC10, TRAPPC13, TRAPPC2, TRAPPC2B, TRAPPC8, TRBV12-4,
TRIB1, TRIM11, TRIM16, TRIM2, TRIM22, TRIM23, TRIM25, TRIM28, TRIM3, TRIM32, TRIM35, TRIM38, TRIM4, TRIM41, TRIM5, TRIM55, TRIM62, TRIM68, TRIM72, TRIM75, TRIP6, TRIQK, TRIR, TRMT10A, TRMT10C,
TRMT11, TRMT1L, TRMT5, TRMT9B, TROAP, TRPC4AP, TRPM4, TRPM7, TRPV3, TRUB2, TSACC, TSC22D1, TSC22D2, TSHZ1, TSKU, TSLIG3B, TSN, TSNAX, TSNAX-DISC1, TSPAN10, TSPAN14, TSPAN17, TSPAN33, TSPYL1, TSPYL2,
TTC1, TTC13, TTC14, TTC23, TTC28, TTC32, TTC39B, TTC5, TTC7A, TTC8, TTC9, TTF1, TTI2, TTLL12, TTLL3, TTLL7, TTYH3, TUBA1A, TUBA1B, TUBA1C, TUBB2A, TUBB2B, TUBB4B, TUBD1, TUBE1,
TUBG2, TUBGCP3, TUBGCP5, TUBGCP6, TUFM, TUFT1, TUSC2, TUT4, TVP23B, TWF1, TXLNB, TXNDC15, TXNDC9, TXNIP, TXNL4A, TXNL4B, TXNRD2, TYSND1, TYW1, TYW1B, TYW2, TYW3, TYW5, U2AF2, UACA,
UAP1, UBA1, UBA3, UBA5, UBA52, UBB, UBC, UBE2D1, UBE2D4, UBE2I, UBE2Q1, UBE2S, UBE2T, UBE2V1, UBE2W, UBE2Z, UBE3B, UBE3D, UBE4A, UBIAD1, UBL5, UBN2, UBP1, UBXN2A, UBXN2B,
UBXN7, UCHL1, UCK2, UCKL1, UFC1, UFL1, UFM1, UFSP1, UGDH, UGGT1, UGGT2, UGP2, ULBP1, ULBP3, ULK1, UMAD1, UMPS, UNC119, UNC13B, UNC13D, UNC45A, UNK, UPF3A, UPK3BL1, UQCC1,
UQCC2, UQCC5, UQCC6, URGCP, URI1, UROD, USE1, USF2, USP12, USP2, USP21, USP22, USP25, USP28, USP30, USP32, USP34, USP38, USP39, USP40, USP42, USP5, USP53, USP7, USP8,
USPL1, UTP20, UTP23, UTP6, VAC14, VAMP1, VAMP4, VAMP7, VAMP8, VANGL1, VAPA, VARS2, VASH2, VASN, VCAN, VCL, VCPIP1, VCPKMT, VEPH1, VIM, VIPAS39, VIT, VMA22, VPS13B, VPS25,
VPS33A, VPS33B, VPS37B, VPS39, VPS51, VPS54, VRK3, VRTN, VSIR, VTA1, VWA5A, VWA8, WAC, WASF1, WASF2, WBP1, WBP11, WBP1L, WBP2, WBP4, WDCP, WDFY2, WDFY3, WDPCP, WDR1,
WDR11, WDR26, WDR36, WDR43, WDR5B, WDR6, WDR70, WDR74, WDR75, WDR82, WDR83, WDR83OS, WDR91, WDSUB1, WEE1, WFDC3, WFIKKN2, WHAMM, WNK1, WRAP53, WRAP73, WRN, WRNIP1, WSB1, WSCD1,
WTAP, WWC1, WWOX, WWP1, WWTR1, XAF1, XIRP2, XKR6, XPNPEP1, XPO1, XPO7, XPOT, XPR1, XRCC4, XRCC5, XRN1, XRRA1, XTBD1, XXYLT1, YAE1, YBX1, YBX3, YIPF2, YIPF3, YIPF7,
YJU2B, YKT6, YLPM1, YME1L1, YTHDC2, YTHDF3, YWHAB, YWHAE, YWHAG, YY1AP1, ZBED3, ZBED4, ZBED6, ZBED8, ZBED8L, ZBTB10, ZBTB18, ZBTB20, ZBTB3, ZBTB37, ZBTB4, ZBTB41, ZBTB43, ZBTB44, ZBTB8B,
ZC3H10, ZC3H11A, ZC3H12C, ZC3H7A, ZC3H7B, ZC3HC1, ZC4H2, ZCCHC17, ZCCHC2, ZCCHC4, ZCWPW1, ZDHHC15, ZEB2, ZFAND1, ZFAND2B, ZFHX2, ZFP28, ZFP36, ZFP36L2, ZFP41, ZFP69B, ZFYVE16, ZGPAT, ZGRF1, ZHX3,
ZIC4, ZKSCAN3, ZKSCAN8, ZMAT3, ZMAT4, ZMYM4, ZMYND8, ZNF101, ZNF106, ZNF107, ZNF117, ZNF121, ZNF133, ZNF136, ZNF138, ZNF143, ZNF146, ZNF160, ZNF165, ZNF174, ZNF175, ZNF18, ZNF181, ZNF182, ZNF195,
ZNF197, ZNF2, ZNF20, ZNF200, ZNF213, ZNF219, ZNF222, ZNF227, ZNF232, ZNF248, ZNF250, ZNF251, ZNF260, ZNF267, ZNF273, ZNF280C, ZNF286A, ZNF292, ZNF30, ZNF317, ZNF320, ZNF322, ZNF326, ZNF333, ZNF334,
ZNF33A, ZNF33B, ZNF343, ZNF345, ZNF347, ZNF35, ZNF354C, ZNF367, ZNF384, ZNF385A, ZNF391, ZNF397, ZNF408, ZNF420, ZNF43, ZNF431, ZNF440, ZNF442, ZNF451, ZNF461, ZNF473, ZNF485, ZNF486, ZNF491, ZNF493,
ZNF503, ZNF506, ZNF514, ZNF519, ZNF524, ZNF529, ZNF543, ZNF546, ZNF547, ZNF556, ZNF557, ZNF558, ZNF565, ZNF566, ZNF572, ZNF573, ZNF576, ZNF577, ZNF596, ZNF599, ZNF609, ZNF611, ZNF623, ZNF625, ZNF625-ZNF20,
ZNF627, ZNF653, ZNF66, ZNF665, ZNF668, ZNF669, ZNF670, ZNF670-ZNF695, ZNF672, ZNF678, ZNF680, ZNF682, ZNF684, ZNF692, ZNF695, ZNF699, ZNF701, ZNF706, ZNF708, ZNF71, ZNF714, ZNF737, ZNF740, ZNF765, ZNF776,
ZNF777, ZNF780A, ZNF784, ZNF790, ZNF805, ZNF823, ZNF830, ZNF839, ZNF846, ZNF878, ZNF888, ZNF93, ZNFX1, ZNRF2, ZP1, ZRANB2, ZSCAN12, ZSCAN16, ZSCAN22, ZSCAN23, ZSCAN26, ZSCAN30, ZSCAN31, ZSCAN32, ZSWIM1,
ZSWIM6, ZSWIM8, ZW10, ZWILCH

Transcription factor: MYF5 (myogenic factor 5)
